Organism: Homo sapiens
Source: DSigDB
Evidence: text mining of abstracts

Genes named with it (4):
- CXCR1 (C-X-C motif chemokine receptor 1): PMID 22148680, 22218397, 25092241, 21309530, 20020738
- IFNAR1 (interferon alpha and beta receptor subunit 1): PMID 21721578, 23171241, 25025746, 21561746, 21128720
- SLC25A16 (solute carrier family 25 member 16): PMID 23296710, 22162436, 20078027, 21623695, 21337339, 21567598
- TWNK (twinkle mtDNA helicase): PMID 24828235, 24730461, 22766446, 24559364, 21994051, 21332185

Compound: Oxirane
